Organism: Homo sapiens
Source: Harmonizome
Gene-disease associations curated from genetic association studies

## carcinoma, squamous cell; mouth neoplasms; papillomavirus infections; squamous cell carcinoma; substance-related disorders; tumor virus infections
disease cluster belonging to disease group cancer (Genetic Association Database)
Genes: TP53

## pulmonary embolism
An artery disease characterized by a blockage of the main artery of the lung or one of its branches by a substance that has travelled from elsewhere in the body, e.g. a blood clot. (Human Disease Ontology, DOID_9477)
Genes: GP1BA

## asthma; pulmonary disease, chronic obstructive; pulmonary emphysema
disease cluster belonging to disease group unknown (Genetic Association Database)
Genes: CCL5

## syncope, vasovagal; vasovagal syncope
disease cluster belonging to disease group unknown (Genetic Association Database)
Genes: ACE

## dyskinesia, drug-induced; parkinsonian disorders
disease cluster belonging to disease group neurological (Genetic Association Database)
Genes: CYP2D6

## leber congenital amaurosis/lca
disease cluster belonging to disease group other (Genetic Association Database)
Genes: AIPL1, RDH12

## arthritis, rheumatoid; autoimmune diseases; celiac disease; diabetes mellitus, insulin-dependent; diabetes mellitus, type 1; rheumatoid arthritis
disease cluster belonging to disease group immune (Genetic Association Database)
Genes: BLTP1

## alzheimer's disease; abeta load
disease cluster belonging to disease group neurological (Genetic Association Database)
Genes: IL1B

## quantitative calcaneal ultrasounds
disease cluster belonging to disease group other (Genetic Association Database)
Genes: ESR1, NCOA3

## glomerulosclerosis, focal segmental; nephrotic syndrome
disease cluster belonging to disease group renal (Genetic Association Database)
Genes: CD2AP

## myocardial infarction; shock, cardiogenic
disease cluster belonging to disease group cardiovascular (Genetic Association Database)
Genes: APOE

## polycystic ovarian syndrome; polycystic ovary syndrome; puberty, precocious
disease cluster belonging to disease group reproduction (Genetic Association Database)
Genes: CYP19A1

## head and neck cancer; benzene toxicity
disease cluster belonging to disease group cancer (Genetic Association Database)
Genes: GSTM1, GSTP1, GSTT1

## pregnancy complications, hematologic; recurrence; thromboembolism; thrombophilia; venous thrombosis
disease cluster belonging to disease group reproduction (Genetic Association Database)
Genes: F5

## alcoholism; renal disease, end stage
disease cluster belonging to disease group chemdependency (Genetic Association Database)
Genes: ACE, ADD1, AGT, DRD2

## fibrotic lung disease
disease cluster belonging to disease group other (Genetic Association Database)
Genes: TGFB1

## interstitial lung disease
Genes: SFTPC

## coronary restenosis; myocardial infarction; thrombosis
disease cluster belonging to disease group cardiovascular (Genetic Association Database)
Genes: APOE

## alpha thalassemia; alpha-thalassemia; elliptocytosis, hereditary; malaria, falciparum
disease cluster belonging to disease group unknown (Genetic Association Database)
Genes: ABO, G6PD

## fatty liver; hepatitis c, chronic; hyperhomocysteinemia; liver cirrhosis
disease cluster belonging to disease group unknown (Genetic Association Database)
Genes: MTHFR

## lung function; pah metabolites, urinary
disease cluster belonging to disease group other (Genetic Association Database)
Genes: GC, GYPA, HLA-DQA1, LDLR

## diseases in twins; myocardial ischemia
disease cluster belonging to disease group cardiovascular (Genetic Association Database)
Genes: MTHFR, MTR, MTRR

## myocardial infarct; heart disease, ischemic; cerebrovascular disease, ischemic
disease cluster belonging to disease group cardiovascular (Genetic Association Database)
Genes: ZNF202

## adenocarcinoma; barrett esophagus; esophageal neoplasms; gastroesophageal reflux; obesity
disease cluster belonging to disease group cancer (Genetic Association Database)
Genes: IGF1R

## diabetes mellitus, insulin-dependent; diabetes mellitus, type 1; disease susceptibility
disease cluster belonging to disease group immune (Genetic Association Database)
Genes: CTLA4, HLA-DQA1, HLA-DRB1

## alzheimer disease; alzheimer's disease; encephalitis, herpes simplex; herpes encephalitis
disease cluster belonging to disease group neurological (Genetic Association Database)
Genes: APOE

## adenocarcinoma; esophageal neoplasms; oesophageal neoplasm; stomach neoplasms
disease cluster belonging to disease group cancer (Genetic Association Database)
Genes: ADH1C

## gingival hemorrhage; periodontal attachment loss; periodontal pocket; periodontitis
disease cluster belonging to disease group unknown (Genetic Association Database)
Genes: SLC6A4

## coronary artery disease; coronary artery vasospasm; coronary vasospasm; recurrence
disease cluster belonging to disease group cardiovascular (Genetic Association Database)
Genes: NOS3

## muscle phenotypes
disease cluster belonging to disease group other (Genetic Association Database)
Genes: ACTN3, FST, MSTN


Collection: GAD Gene-Disease Associations
